protein serine kinase activity
Drosophila melanogaster, Gene Ontology annotations

Catalysis of the reactions: ATP + protein serine = ADP + protein serine phosphate.

Identifier: GO:0106310
Synonyms: protein-serine kinase activity
Parent terms: is a protein kinase activity
Aspect: molecular function
Evidence codes: EXP inferred from experiment; IDA direct assay; IEA electronic annotation; ISS sequence or structural similarity; NAS non-traceable author statement

Genes annotated directly (20):
- meng (meng-po): enables, EXP PMID:29473541; IEA
- Pink1 (PTEN-induced putative kinase 1): enables, EXP PMID:22645651; EXP PMID:27906179
- pll (pelle): enables, EXP PMID:8440018; IEA
- CkIIalpha (casein kinase IIalpha): enables, EXP PMID:24615015; IEA
- CG31145 (uncharacterized protein): enables, NAS PMID:22900076; IEA
- Akt (Akt kinase): enables, EXP PMID:7876156; IEA
- CG17528 (uncharacterized protein): enables, ISS; IEA
- ball (ballchen): enables, EXP PMID:15078818; IEA
- Pak (p21-activated kinase): enables, ISS
- Cdc7 (Cdc7 kinase): enables, EXP PMID:25451925; IEA
- Dyrk2 (Dual-specificity tyrosine phosphorylation-regulated kinase 2): enables, EXP PMID:12786602; IEA
- Doa (Darkener of apricot): enables, EXP PMID:19841092; EXP PMID:8910305; IEA
- LIMK1 (LIM domain kinase 1): enables, EXP PMID:11027607; IEA
- mbt (mushroom bodies tiny): enables, EXP PMID:12490550; IEA
- Asator (asator): enables, ISS; IEA
- trc (tricornered): enables, EXP PMID:15479641; IEA
- Srpk79D (Serine-arginine protein kinase at 79D): enables, IDA PMID:19851455; IDA (has input brp; happens during presynaptic active zone assembly) PMID:30745339; IEA
- Wnk (Wnk kinase): enables, EXP PMID:23797875; EXP PMID:25086033; IEA
- Raf (Raf oncogene): enables, ISS; IEA
- Tao (Tao): enables, EXP PMID:22075147; EXP PMID:22075148; IEA

Genes annotated directly: enables, IEA (112):
- Aduk (Another Drosophila Unc-51-like kinase)
- AMPKalpha (AMP-activated protein kinase alpha subunit)
- aPKC (atypical protein kinase C)
- Ask1 (Apoptotic signal-regulating kinase 1)
- aurB (aurora B)
- babo (baboon)
- bsk (basket)
- bt (bent)
- CaMKI (Calcium/calmodulin-dependent protein kinase I)
- CaMKII (Calcium/calmodulin-dependent protein kinase II)
- CASK (CASK)
- cdi (center divider)
- Cdk1 (Cyclin-dependent kinase 1)
- Cdk12 (Cyclin-dependent kinase 12)
- Cdk2 (Cyclin-dependent kinase 2)
- Cdk5 (Cyclin-dependent kinase 5)
- Cdk8 (Cyclin-dependent kinase 8)
- CG10177 (uncharacterized protein)
- CG17698 (uncharacterized protein)
- CG3008 (uncharacterized protein)
- CG32944 (uncharacterized protein)
- CG42366 (uncharacterized protein)
- CG4945 (uncharacterized protein)
- CG6800 (uncharacterized protein)
- CG7236 (uncharacterized protein)
- CG8565 (uncharacterized protein)
- CkIalpha (Casein kinase Ialpha)
- dco (discs overgrown)
- Drak (Death-associated protein kinase related)
- Dsor1 (Downstream of raf1)
- Dyrk3 (Dual-specificity tyrosine phosphorylation-regulated kinase 3)
- Eip63E (Ecdysone-induced protein 63E)
- Erk7 (Extracellularly regulated kinase 7)
- fj (four-jointed)
- for (foraging)
- fu (fused)
- Gcn2 (Gcn2)
- gek (genghis khan)
- gish (gilgamesh)
- grp (grapes)
- gwl (greatwall)
- Haspin (haspin)
- hep (hemipterous)
- Hipk (Homeodomain interacting protein kinase)
- hpo (hippo)
- hppy (happyhour)
- inaC (inactivation no afterpotential C)
- Ire1 (Inositol-requiring enzyme-1)
- JIL-1 (JIL-1 kinase)
- Lk6 (Lk6 kinase)
- lok (loki)
- Lrrk (Leucine-rich repeat kinase)
- MAPk-Ak2 (MAP kinase activated protein-kinase-2)
- mei-41 (meiotic 41)
- Mekk1 (Mekk1)
- mnb (minibrain)
- Mps1 (Monopolar spindle 1)
- msn (misshapen)
- mTor (mechanistic Target of rapamycin)
- Myt1 (Myt1)
- Nak (Numb-associated kinase)
- niki (nimA-like kinase)
- ninaC (neither inactivation nor afterpotential C)
- nmo (nemo)
- nonC (no-on-and-no-off transient C)
- Nuak (Nuak family kinase)
- p38a (p38a MAP kinase)
- p38b (p38b MAP kinase)
- p38c (p38c MAP kinase)
- Pak3 (Pak3)
- par-1 (par-1)
- Pdk1 (Phosphoinositide-dependent kinase 1)
- PEK (pancreatic eIF-2alpha kinase)
- PhKgamma (Phosphorylase kinase gamma)
- Pitslre (pitslre)
- Pka-C1 (Protein kinase, cAMP-dependent, catalytic subunit 1)
- Pka-C2 (Protein kinase, cAMP-dependent, catalytic subunit 2)
- Pka-C3 (Protein kinase, cAMP-dependent, catalytic subunit 3)
- Pkc53E (Protein C kinase 53E)
- Pkc98E (Protein C kinase 98E)
- Pkcdelta (Protein kinase C delta)
- PKD (Protein Kinase D)
- Pkg21D (Protein kinase, cGMP-dependent at 21D)
- Pkn (Protein kinase N)
- polo (polo)
- put (punt)
- RIOK2 (RIO kinase 2)
- rl (rolled)
- Rok (Rho kinase)
- S6k (Ribosomal protein S6 kinase)
- S6kII (Ribosomal protein S6 kinase II)
- SAK (Sak kinase)
- sax (saxophone)
- sff (sugar-free frosting)
- sgg (shaggy)
- Sik2 (Salt-inducible kinase 2)
- Sik3 (Salt-inducible kinase 3)
- Slik (Sterile20-like kinase)
- slpr (slipper)
- Snrk (SNF related kinase)
- SRPK (SR Protein Kinase)
- sti (sticky)
- Strn-Mlck (Stretchin-Mlck)
- Taf1 (TBP-associated factor 1)
- Tak1 (TGF-beta activated kinase 1)
- Takl1 (Tak1-like 1)
- tefu (telomere fusion)
- tkv (thickveins)
- Tlk (Tousled-like kinase)
- Tssk (Testis-specific serine/threonine kinase)
- Vps15 (Vacuolar protein sorting 15)
- wts (warts)
